ATP diphosphatase activity
Mus musculus, Gene Ontology annotations

Catalysis of the reaction: ATP + H2O = AMP + H+ + diphosphate.

Identifier: GO:0047693
Synonyms: adenosine triphosphate pyrophosphatase activity; ATP diphosphohydrolase (diphosphate-forming); ATP pyrophosphatase activity
Parent terms: is a nucleoside triphosphate diphosphatase activity
Aspect: molecular function
Evidence codes: EXP inferred from experiment; IEA electronic annotation; ISO sequence orthology; ISS sequence or structural similarity

Genes annotated directly (3):
- Enpp1 (ectonucleotide pyrophosphatase/phosphodiesterase 1): enables, EXP PMID:23027977; IEA; ISO
- Enpp3 (ectonucleotide pyrophosphatase/phosphodiesterase 3): enables, ISS; IEA; ISO
- Nudt1 (nudix hydrolase 1): enables, IEA; ISO
